Organism: Rattus norvegicus
Source: Rat Genome Database disease ontology annotations
Evidence codes: ISO sequence orthology

Genes annotated directly (1):
- Rtn2 (reticulon 2): ISO from CTD; ISO from OMIM; ISO from ClinVar PMID:17576681

Disease: hereditary spastic paraplegia 12
A hereditary spastic paraplegia that has material basis in mutation in the RTN2 gene on chromosome 19q13.
Identifier: DOID:0110765
Synonyms: autosomal dominant spastic paraplegia 12; autosomal dominant spastic paraplegia type 12; RTN2-RELATED CONDITION; SPG12
Parent terms: is a autosomal dominant disease; is a hereditary spastic paraplegia
